kainate selective glutamate receptor activity
Xenopus laevis, Gene Ontology annotations

An ionotropic glutamate receptor activity that exhibits fast gating by glutamate, acts by opening a cation channel permeable to sodium and potassium, and for which kainate is an agonist.

Identifier: GO:0015277
Parent terms: is a glutamate-gated receptor activity; is a potassium channel activity; is a ligand-gated sodium channel activity
Aspect: molecular function
Evidence codes: ISS sequence or structural similarity

Genes annotated directly (1):
- grik2.S (glutamate receptor, ionotropic, kainate 2 S homeolog): enables, ISS
